Structure: mushroom body extrinsic neuron
Species: Drosophila melanogaster
Database: Alliance of Genome Resources curated wild-type expression
Description: Neuron with processes in the mushroom body and projections extending to (efferents) or from (afferents) other brain regions (Ito et al., 1998).
Identifier: FBbt:00100227
Synonyms: MBE neuron; MBEN
Parent terms: is a input/output neuron
Child terms with annotated genes: mushroom body modulatory input neuron (14); mushroom body output neuron (3); antennal lobe projection neuron to mushroom body (12); larval Pdf negative s-LNv neuron (1); mushroom body calyx arborizing neuron 2 (1); mushroom body medial lobe arborizing neuron 5 (1)

Genes expressed here (10):
- amn (amnesiac): (adult stage, in situ reporter) PMID:26627257
- brp (bruchpilot): (adult stage, in situ reporter) PMID:21715635; (larval stage, in situ reporter) PMID:21715635
- CG17646 (uncharacterized protein): (adult stage, in situ reporter) PMID:26627257
- DAT (Dopamine transporter): (adult stage, in situ reporter) PMID:26627257
- IP3K2 (Inositol 1,4,5-triphosphate kinase 2): (adult stage, in situ reporter) PMID:26627257
- kra (krasavietz): (adult stage, in situ reporter) PMID:27263975
- Oamb (Octopamine receptor in mushroom bodies): (adult stage, in situ reporter) PMID:26627257
- orb2 (orb2): (adult stage, in situ reporter) PMID:23083740
- prt (portabella): (third instar larval stage, immunohistochemistry) PMID:22017990
- SerT (Serotonin transporter): (adult stage, immunohistochemistry) PMID:21314480

Further genes annotated to more specific terms (23):
- Eaat2 (Excitatory amino acid transporter 2)
- Ddc (Dopa decarboxylase)
- tup (tailup)
- tim (timeless)
- Ten-a (Tenascin accessory)
- acj6 (abnormal chemosensory jump 6)
- Ten-m (Tenascin major)
- EcR (Ecdysone receptor)
- NFAT (NFAT nuclear factor)
- Chi (Chip)
- zfh2 (Zn finger homeodomain 2)
- Vmat (Vesicular monoamine transporter)
- fru (fruitless)
- vvl (ventral veins lacking)
- ptc (patched)
- Gfrl (Glial cell line-derived neurotrophic family receptor-like)
- Tdc2 (Tyrosine decarboxylase 2)
- CadN (Cadherin-N)
- fz2 (frizzled 2)
- dnc (dunce)
- odd (odd skipped)
- ct (cut)
- ple (pale)
